Set: late endosome membrane (GO:0031902)
Species: Drosophila melanogaster
Database: FlyEnrichr library GO Cellular Component 2018
Set type: genes annotated to a Gene Ontology cellular component

Genes (17):
Rab7 Vti1b comm Vps29 Trpml spin Vps36 Vps13 LTV1 HPS4 Vti1a CG4080 Pi4KIIalpha Lrrk Membrin Vamp7 CG6707
